# DNA-binding transcription factor activity, RNA polymerase II-specific

Organism: Schizosaccharomyces pombe
Source: Gene Ontology annotations
Aspect: molecular function
Evidence codes: EXP inferred from experiment; IBA biological aspect of ancestor; IC inferred by curator; IDA direct assay; IEA electronic annotation; IMP mutant phenotype; ISO sequence orthology

A DNA-binding transcription factor activity that modulates the transcription of specific gene sets transcribed by RNA polymerase II.

Genes annotated directly (17):
- zas1 (transcription regulator Zas1): enables, EXP PMID:29735745; IEA; IBA
- rst2 (DNA-binding transcription factor, glucose starvation sensing, Rst2): enables, IBA; IEA
- atf31 (DNA-binding transcription factor Atf31): enables, IMP PMID:17927811; IBA; IEA
- mbx1 (DNA-binding transcription factor, MADS-box Mbx1): enables, IDA PMID:18057023; IEA; IBA
- rsv1 (DNA-binding transcription repressor Rsv1): enables, IMP PMID:17927811; IEA
- sep1 (DNA-binding forkhead transcription factor Sep1): enables, IC (has input fin1) PMID:18057023; IC (has input plo1) PMID:18057023; IC (has input sid2) PMID:18057023; IC (has input spo12) PMID:18057023; 4 more
- SPOM_SPAC3F10.12C (transcription factor): enables, ISO
- ace2 (DNA-binding transcription factor Ace2): enables, IBA; IEA
- pcr1 (DNA-binding transcription factor Pcr1): enables, IMP PMID:8552099; IEA
- toe3 (transcription factor): enables, IMP PMID:23695302; IEA; IBA
- atf1 (Atf-CREB family transcription factor Atf1): enables, IBA; IEA
- fkh2 (DNA-binding forkhead transcription factor Fkh2): enables, IDA PMID:18057023; IBA
- adn2 (transcription factor): enables, ISO
- atf21 (Atf-CREB family transcription factor Atf21): enables, IMP PMID:17927811; IBA; IEA
- adn3 (transcription factor Adn3): enables, ISO
- hsf1 (DNA-binding transcription factor Hsf1): enables, IDA PMID:1986225
- rsv2 (DNA-binding transcription factor Rsv2): enables, IMP PMID:17927811

Genes annotated directly: enables, IEA; IBA (16):
- hsr1 (DNA-binding transcription factor Hsr1)
- klf1 (DNA-binding transcription factor, zf-fungal binuclear cluster type Klf1)
- map1 (DNA-binding transcription factor, MADS-box Map1)
- mbx2 (MADS-box transcription factor)
- ntu1 (regulatory protein ntu1)
- ntu2 (membrane-tethered transcription factor)
- prt1 (transcription factor)
- SPOM_SPAC11D3.17 (DNA-binding transcription factor, zf-fungal binuclear cluster type)
- SPOM_SPAC3C7.04 (transcription factor)
- SPOM_SPAC3H8.08C (transcription factor)
- SPOM_SPBC1773.12 (transcription factor)
- SPOM_SPBC1773.16C (transcription factor)
- SPOM_SPCC417.09C (transcription factor)
- thi1 (DNA-binding transcription factor Thi1)
- toe1 (protein toe1)
- toe4 (transcription factor)

Genes annotated directly: enables, IEA (25):
- cha4 (transcription factor Cha4)
- grt1 (transcription factor Grt1)
- gsf1 (protein gsf1)
- loz1 (zf-C2H2 type transcription factor)
- mca1 (transcription factor)
- moc3 (DNA-binding transcription factor Moc3)
- pap1 (DNA-binding transcription factor, oxidative stress-responsive Pap1/Caf3)
- pho7 (transcription factor Pho1)
- prz1 (calcineurin-responsive transcription factor Prz1)
- SPOM_SPAC11D3.11C (Zn(II)2Cys6 transcription factor domain-containing protein)
- SPOM_SPAC1327.01C (transcription factor)
- SPOM_SPAC1F7.11C (transcription factor)
- SPOM_SPAC25B8.11 (transcription factor)
- SPOM_SPAC2H10.01 (transcription factor)
- SPOM_SPBC1348.12 (DNA-binding transcription factor)
- SPOM_SPBC16G5.17 (transcription factor)
- SPOM_SPBC530.11C (transcription factor)
- SPOM_SPBC56F2.05C (transcription factor)
- SPOM_SPCC320.03 (transcription factor)
- SPOM_SPCC757.04 (transcription factor)
- SPOM_SPCC777.02 (transcription factor)
- SPOM_SPCC965.10 (transcription factor)
- thi5 (DNA-binding transcription factor Thi5)
- toe2 (protein toe2)
- zip1 (DNA-binding transcription factor Zip1)

Genes annotated directly: enables, IBA (12):
- mei4 (DNA-binding forkhead transcription factor, meiotic Mei4)
- php3 (CCAAT-binding factor complex subunit Php3)
- cuf1 (Cu-sensing transcription factor Cuf1)
- cbf11 (DNA-binding transcription factor, CBF1/Su(H)/LAG-1 family Cbf11)
- gaf1 (DNA-binding transcription factor, nutrient sensing, zf-GATA-type Gaf1)
- fil1 (zf-GATA type transcription factor)
- SPOM_SPCC18.03 (shuttle craft like transcriptional regulator)
- sak1 (DNA-binding transcription factor Sak1)
- php5 (CCAAT-binding factor complex histone fold subunit Php5)
- fep1 (Fe-sensing transcription factor Fep1)
- ste11 (DNA-binding transcription factor Ste11)
- cbf12 (DNA-binding transcription factor, CBF1/Su(H)/LAG-1 family Cbf12)

Complexes and other annotated entities (1):
- bZIP transcription factor complex, atf1-pcr1: enables, IDA PMID:9391101

Further genes annotated to more specific terms (22):
- ams2 (GATA-type transcription factor Ams2)
- cdc10 (DNA-binding transcription factor, MBF transcription factor complex subunit Cdc10)
- cuf2 (Cu metalloregulatory transcription factor Cuf2)
- dal81 (transcription factor)
- deb1 (DNA-binding transcription factor Deb1/Rdp1)
- esc1 (transcription factor Esc1)
- fhl1 (DNA-binding forkhead transcription factor for ribosomal proteins Fhl1)
- mat1-Mc (M-specific transcription factor Mc)
- mat1-Mi (M-specific transcription factor Mi)
- mat3-Mc (mating type M-specific HMG-box DNA-binding transcription factor Mc at silenced MAT3 locus)
- php2 (CCAAT-binding factor complex subunit Php2)
- phx1 (DNA-binding transcription factor, stationary phase-specific Phx1)
- prr1 (stress-responsive DNA-binding transcription factor Prr1)
- reb1 (RNA polymerase I transcription termination factor/ RNA polymerase II transcription factor Reb1)
- res1 (MBF transcription factor complex subunit Res1)
- res2 (MBF transcription factor complex subunit Res2)
- scr1 (DNA-binding transcription repressor, glucose sensing, Scr1)
- sfp1 (transcription factor Sfp1)
- sre1 (transcription factor Sre1)
- sre2 (membrane-tethered transcription factor)
- stb3 (DNA-binding transcription factor Stb3)
- teb1 (Myb family telomere binding protein)

Identifier: GO:0000981
Synonyms: RNA polymerase II transcription factor activity, sequence-specific DNA binding; RNA polymerase II transcription factor activity, sequence-specific transcription regulatory region DNA binding; sequence-specific DNA binding RNA polymerase II transcription factor activity
Parent terms: is a DNA-binding transcription factor activity
Child terms with annotated genes: DNA-binding transcription repressor activity, RNA polymerase II-specific (8); DNA-binding transcription activator activity, RNA polymerase II-specific (49)
